oxidoreductase activity, acting on the aldehyde or oxo group of donors, disulfide as acceptor
Escherichia coli K-12, Gene Ontology annotations

Catalysis of an oxidation-reduction (redox) reaction in which an aldehyde or ketone (oxo) group acts as a hydrogen or electron donor and reduces a disulfide.

Identifier: GO:0016624
Synonyms: oxidoreductase activity, acting on the aldehyde or oxo group of donors, disulphide as acceptor
Parent terms: is a oxidoreductase activity, acting on the aldehyde or oxo group of donors
Child terms with annotated genes: oxoglutarate dehydrogenase (succinyl-transferring) activity (1); pyruvate dehydrogenase (acetyl-transferring) activity (1)
Aspect: molecular function
Evidence codes: IEA electronic annotation

Genes annotated directly (1):
- sucA (subunit of E1(0) component of 2-oxoglutarate dehydrogenase): enables, IEA

Further genes annotated to more specific terms (1):
- aceE (pyruvate dehydrogenase E1 component)
